Organism: Homo sapiens
Source: miEAA, miRBase Seed family mature

microRNAs (1):
- hsa-miR-1469

microRNA set: UCGGCGC
